Phenotype: decreased UV-damage excision repair during mitotic G2 phase
Species: Schizosaccharomyces pombe
Database: PomBase single-locus phenotype annotations
Description: A cellular process phenotype observed in the vegetative growth phase of the life cycle in which UV-damage excision repair occurs to a lower extent than normal during G2 phase of the mitotic cell cycle. UV-damage excision repair is a DNA repair process that is initiated by an endonuclease that introduces a single-strand incision immediately 5' of a UV-induced damage site, and that acts on both cyclobutane pyrimidine dimers (CPDs) and pyrimidine-pyrimidone 6-4 photoproducts (6-4PPs).
Identifier: FYPO:0005429
Synonyms: decreased UV-damage excision repair during mitotic G2 during vegetative growth; reduced UV-damage excision repair during mitotic G2 phase
Parent terms: is a decreased UV-damage excision repair

Genes whose perturbation gives this phenotype (1):
- cut2 (securin cut2): cut2-EA2 (amino_acid_mutation, Not assayed or wild type, cell growth assay) PMID:15329725
